positive regulation of dephosphorylation
Mus musculus, Gene Ontology annotations

Any process that activates or increases the frequency, rate or extent of removal of phosphate groups from a molecule.

Identifier: GO:0035306
Synonyms: up regulation of dephosphorylation; up-regulation of dephosphorylation; upregulation of dephosphorylation
Parent terms: is a regulation of dephosphorylation; is a positive regulation of phosphate metabolic process
Regulates: positively regulates dephosphorylation
Child terms with annotated genes: positive regulation of phosphatase activity (7)
Aspect: biological process
Evidence codes: IEA electronic annotation; IMP mutant phenotype; ISO sequence orthology

Genes annotated directly (3):
- Src (src proto-oncogene, non-receptor tyrosine kinase): involved in, IEA; ISO
- Adora1 (adenosine A1 receptor): involved in, ISO; IEA
- Igbp1 (immunoglobulin (CD79A) binding protein 1): involved in, IMP PMID:15499020

Further genes annotated to more specific terms (7):
Chp2, Rgn, Smad3, Mtmr9, Itga2, Bmp2, Rpl5
